# AKT1 (AKT serine/threonine kinase 1)

Organism: Homo sapiens
Source: KEA3, STRING.bind library
Content: physical partners from STRING

Interacting proteins (162):
CYLD, FKBP4, FAM168A, PRKDC, HSPB8, TOLLIP, IGDCC3, TRIB1, HSP90AA1, PICK1, ESR2, HSPB1, ACTN4, NQO2, DOCK1, MAPK8IP1, UXS1, RICTOR, MAP2K2, PDPK1, RAPH1, PIK3CD, STK4, CFLAR, CTTN,
RHBDL3, NHERF1, CLIP3, IQGAP1, VCP, CYFIP1, IQGAP2, APPL1, BCL2L2, TRIB2, PTPA, KCTD20, LAMTOR2, TRAF4, CAV1, HEATR1, BIRC6, HSPB3, PHLPP1, FKBP5, MTOR, PATJ, NR4A1, PAWR, PKN2,
INPP5B, PHB2, NOS3, MADCAM1, MAP3K5, S100B, GJA1, MAP3K11, PHLPP2, SIRT2, GRID2IP, MDM2, ID2, CTNNB1, HSPB2, H2AC18, RASD2, CPPED1, PDZD2, TRIB3, FHOD1, RAF1, CDK5, TSC22D3, THEM4,
ARNT, MTDH, PTEN, BAIAP2, PTK6, DECR1, TAL1, H2AC20, YBX1, PREX1, RPS6KB1, PNKD, HDAC10, MUL1, EZH2, TNK2, PTGES3, DAPK1, A1BG-AS1, INVS, FLNA, JUN, PIK3CG, HSP90AB1, AKT2,
NOX1, FOXO3, DYRK2, DCAF7, RGCC, OCRL, TP53, ABI1, PEBP4, CASK, ANKRD2, TCL1B, PA2G4, DOCK5, SIRT1, PIK3R2, TFEB, VAV2, DKC1, GRK2, TGM2, STXBP4, SMAD3, MAP3K8, USP14,
PIK3CB, FOXG1, LANCL2, SGK3, ARFIP2, TERT, RHEBL1, PIK3R1, PLEKHF2, PTPN1, HSPA9, VRK2, NUDC, IKBKE, CCDC88A, TRAP1, EIF3I, RIPK1, HK2, LRP2, MAP3K3, PIK3R3, DEDD, LNX1, PPP2CA,
GYPC, AKT3, NOX4, MAGI3, TCL1A, MAP2K1, SRC, POU5F1, DLG5, PIK3CA, NCF2, CDC37
